cellular response to organonitrogen compound (GO:0071417)
Drosophila melanogaster, FlyEnrichr library GO Biological Process 2018

Set type: genes annotated to a Gene Ontology biological process

Genes (17):
- Lamtor2 (Late endosomal/lysosomal adaptor, MAPK and MTOR activator 2)
- gig (gigas)
- Lamtor1 (Late endosomal/lysosomal adaptor, MAPK and MTOR activator 1)
- Tsc1 (Tsc1)
- raptor (raptor)
- Crtc (CREB-regulated transcription coactivator)
- Ir92a (Ionotropic receptor 92a)
- RagA-B (Ras-related GTP binding A/B)
- TyrRII (Tyramine receptor II)
- Lamtor3 (Late endosomal/lysosomal adaptor, MAPK and MTOR activator 3)
- Lamtor5 (Late endosomal/lysosomal adaptor, MAPK and MTOR activator 5)
- TyrR (Tyramine receptor)
- Sesn (Sestrin)
- RagC-D (Ras-related GTP binding C/D)
- Gbp1 (Growth-blocking peptide 1)
- Ir76b (Ionotropic receptor 76b)
- Lamtor4 (Late endosomal/lysosomal adaptor, MAPK and MTOR activator 4)
